Organism: Homo sapiens
Source: DisGeNET, all sources
Class: Disease or Syndrome

Score 0.1 to 0.3 (8):
JAK2, SERPINC1, MPL, PIGM, CTNNB1, F2, MET, TET2

Score below 0.1, mostly text-mined (51):
F5, AFP, MTHFR, SERPINE1, ALB, COX8A, PROS1, SELP, VEGFA, SLC17A5, MIR21, ABL1, APC, KLK3, ARG1, BCS1L, CALR, CDKN2A, CHI3L1, CRP, F2R, F3, F8, F10, FAH,
GPT, IGF1R, IL6, LPA, MYH9, NEK2, PC, PVR, ADAM17, VWF, AKAP1, SH2B2, ADAMTS13, SMUG1, RPL36, ACAD8, NAAA, GP6, GOLM1, ZNF469, MIRLET7C, MIR195, MIR27B, MIR31, LNCRNA-ATB,
H3P10

Disease: Portal Vein Thrombosis
UMLS: C0155773
